Cell type: Naive T cell, Undefined
Species: Homo sapiens
Database: CellMarker 2.0
Cell Ontology: CL:0000898
Tissue: Undefined
Condition: normal

Marker genes (5):
- CCR7 (C-C motif chemokine receptor 7): reported as CD197; company (PMID )
- CD27 (CD27 molecule): company (PMID )
- CD45RA: company (PMID )
- IL7R (interleukin 7 receptor): reported as CD127; company (PMID )
- SELL (selectin L): reported as CD62L; company (PMID )
